ZNF326 (zinc finger protein 326)
Homo sapiens, ChEA3 tissue library, lymphatic

Content: genes co-expressed with the factor in samples of this tissue

Co-expressed genes (300):
SYCP1, KIAA1958, ZIM3, IGHVII-20-3, AC092933.4, MTCO1P25, ELOCP33, PCDH11X, CYP2W1, CCDC38, LRRC36, STMND1, PDCD6IPP1, DNAAF6, TMEM239, DMBT1L1, RP11-613M10.9, ZNF713, ZNF843, ZC3H8, TNPO1P1, KRT42P, CHGB, GRAMD4P3, HUNK,
ADGRD2, RPS11P5, FUT9, RP11-15G8.1, TRMT9B, GRK4, RP5-994D16.11, ARMC3, AP002962.1, ATP1A4, AP3B2, CTB-134H23.2, RLIMP1, SLC26A8, UTP15, AC017081.1, AC017081.3, FGF22, CCDC81, UGT2A1, CCDC27, CDH15, KLHL33, PCDHA4, LURAP1,
RP4-569D19.5, TUBD1, NSRP1P1, BTRC, CRX, COX6B2, OR51E2, TMEM108, AL590235.1, GOSR1, CHP2, RP5-828K20.1, ZNF273, CTD-2651B20.5, OCLM, RP1-303A1.1, MYCBPAP, ARHGEF39, KCNJ14, GSG1, CFAP74, PRRG4, NEK5, VENTXP4, CEP192,
RPS11P6, KCTD18, TMEM17, ALOX12P1, ZMYM2, CA14, AL023806.1, GK5, GALR1, VN1R1, LRCH1, NSD3, ZNF665, PDE11A, CTD-2623N2.3, AMIGO3, THAP5, ZNF562, RPL32P3, CTD-2583A14.11, GTF2IRD2P1, TPH1, ABHD12B, GRM6, RSBN1L,
ZBTB8B, RP11-274B21.1, THAP6, LCTL, IGHV3-72, DELEC1, NOTO, ABCA1, HNRNPA1P68, RSF1, RP11-2I17.1, ZBTB21, DZANK1, CNBD2, LLNLF-187D8.1, UFL1, ZNF445, CH17-60O17.11, IGHVII-44-2D, AEBP2, RP11-386I23.1, PCDHGB6, ZFP69B, ZNF844, PRSS27,
IZUMO2, RPL21P122, INTS6, HNRNPA3P15, RP11-791G16.2, AL596220.1, WNT6, IL5RA, RP11-1348G14.1, KPNA5, HTR3B, EIF2S3B, CEP19, PALS2, CTD-2521M24.4, MIGA1, OR7A17, DUOX2, SLC25A41, KIAA1328, TMPRSS12, RNF111, BLTP3B, DEPDC4, FOXI3,
RP11-1016B18.1, UBAP2L, KLB, DNAJC24, RP4-701O16.5, KDM7A, CDKL5, TSGA10, TMEM145, CCDC30, CCDC77, MEGF11, AC019070.1, NRL, CCDC62, RP5-1000K24.2, ZIK1P1, CBFA2T2, RP11-393I2.2, PROSER3, AC107081.1, TAS2R64P, SLC14A2, ZNF677, RP11-428G5.4,
UPF3AP3, PGAP1, FTLP10, AL645728.1, RBM23, AGO3, CHAMP1, RP13-130D24.1, RP3-453I5.2, SPEN, ZNF556, RASEF, ASB3, RP5-875O13.7, ASZ1, KCNA6, PRND, RP4-791C19.1, GABRB2, RP11-428G5.7, CNN3P1, FLVCR1, FOXL2NB, RP3-514P16.1, AC016716.1,
CLCC1, ATXN2, PIWIL2, AC018755.16, AC073657.1, RP11-253I19.4, ZNF439, PABPC1P10, RP11-307A17.2, OR52U1P, RBMY2FP, CH507-42P11.1, AL132640.1, PRMT8, RP11-510I21.1, PMS2P11, RPS7P14, RP11-478C6.4, PTH2R, RP1-223H12.5, TMEM105, RP11-30L15.4, ZNF736P8Y, SLC25A6P6, AC020983.5,
NUCLEOLINP1, RP11-46H11.2, TRAF6P1, EFCAB10, TRAJ30, PTGES3P3, IGHV3-52, PSMD10P1, RP11-215G15.4, RP11-51L5.7, IGHV3OR16-12, NCAPD2P1, RP11-792A8.3, RP11-680E19.1, DMTF1, RPS17P5, MSNP1, AC074141.3, NEDD4, CELF5, UBN2, RHOT1, AL353662.1, NONOP2, RP11-267N12.2,
XXBAC-B562F10.12, AC011742.3, BACH1, PNLIPP1, DMRTC1, VMP1, RP11-182I10.1, TRIM4, AKR1B10P2, RP5-935K16.2, CYB5R4, HNRNPA1P12, PIPSL, CTD-2192J16.24, BBIP1, ZFP82, AP000721.4, PRMT3, ARSB, FAM221B, MAS1, CTNND2, SLC19A4P, AC010522.1, RBBP8P1,
SAG, RPS15AP10, CXorf58, RNF5P1, U91328.2, RP11-435F17.1, BOLL, RP11-226E21.4, SUN3, RP11-314A15.2, CYP2B7P, RP11-466F5.9, LHX4, TMEM168, ZNF157, GPATCH1, CNOT4, TRAJ3, AL590762.11, RUBCN, MTND4P23, RP11-44F14.1, MYEF2, OR8S1, UBE2L5
